[3H](-)CGP 12177
Homo sapiens, Probes & Drugs

Targets (8):
- ADRB1 (adrenoceptor beta 1): partial agonist; biochemical pActivity 9.3
- ADRB2 (adrenoceptor beta 2): biochemical pActivity 10.0
- ALOX15 (arachidonate 15-lipoxygenase): biochemical pActivity 4.8
- CHRM1 (cholinergic receptor muscarinic 1): biochemical pActivity 5.45
- CYP1A2 (cytochrome P450 family 1 subfamily A member 2): biochemical pActivity 4.5
- KMT2A (lysine methyltransferase 2A): biochemical pActivity 4.4
- LEF: biochemical pActivity 4.9
- MEN1 (menin 1): biochemical pActivity 4.4
